oxidative RNA demethylase activity
Rattus norvegicus, Gene Ontology annotations

Catalysis of the removal of a methyl group from one or more nucleosides within a RNA molecule involving the oxidation (i.e. electron loss) of one or more atoms.

Identifier: GO:0035515
Synonyms: 2-oxoglutarate-dependent RNA demethylase
Parent terms: is a 2-oxoglutarate-dependent dioxygenase activity; is a demethylase activity; is a catalytic activity, acting on RNA
Child terms with annotated genes: mRNA N1-methyladenosine dioxygenase activity (1); mRNA N6-methyladenosine dioxygenase activity (3); tRNA demethylase activity (3)
Aspect: molecular function
Evidence codes: IBA biological aspect of ancestor; IEA electronic annotation; ISO sequence orthology; ISS sequence or structural similarity

Genes annotated directly (6):
- Alkbh1 (alkB homolog 1, histone H2A dioxygenase): enables, IBA; IEA; ISO
- Alkbh3 (alkB homolog 3, alpha-ketoglutarate-dependent dioxygenase): enables, IEA; ISO
- Alkbh5 (alkB homolog 5, RNA demethylase): enables, IEA
- Alkbh7 (Alkbh7 RNA demethylase): enables, ISO
- Fto (FTO, alpha-ketoglutarate dependent dioxygenase): enables, IEA; ISS; ISO
- Jmjd6 (jumonji domain containing 6, arginine demethylase and lysine hydroxylase): enables, ISS; ISO

Further genes annotated to more specific terms (1):
Mettl3
